Organism: Caenorhabditis elegans
Source: WormBase anatomy annotations

Genes expressed here (1):
- lon-3 (Cuticle collagen lon-3): WBPaper00005272

Structure: H2R.pp
post-embryonic cell of pedigree H2R.pp
Identifier: WBbt:0007158
Parent terms: is a post-embryonic cell
